# Climbing fiber

Organism: Homo sapiens
Source: Enrichr library Jensen COMPARTMENTS
Set type: proteins located in a subcellular compartment
Resource: http://compartments.jensenlab.org/

Genes (150):
ABHD12 ABHD6 ADGRB3 ARC ARSA ASPRV1 ASTN1 ATCAY ATOH1 ATP2B3 ATP5F1A ATXN1 ATXN7 BCS1L BDNF C1QL1 CACNA1A CALB1 CALB2 CALCB CALM1 CALM2 CALM3 CAMK2A CAMK2B
CARTPT CBLN1 CCK CD300C CHGB CMAS CNR1 CNTN2 COX5A CRH CRHR1 CRMP1 CSPG5 DAB2IP DAGLA DAGLB DLG2 DNER DPF1 DSE EBF2 EFNA3 ELL EPB41L1 EPHA4
ESPN FADS1 FN1 FOXD3 GAD1 GAP43 GBX2 GDF7 GJD2 GNAQ GNPAT GNS GPHN GRIA1 GRIA2 GRIA3 GRIA4 GRID2 GRIK1 GRIK2 GRIN1 GRIN2A GRIN2B GRM1 GRM2
GSR HAPLN1 HCRT HOMER3 HOXA5 HOXB1 HOXB3 HOXB4 HOXD3 HSA-MIR-335-5P ICA1 IGF1 IGLL5 INPP4A ITPR1 KCNC3 KCNC4 KLHDC2 LMX1A MARCHF7 MED12 MGLL MOB4 MON1B NAPEPLD
NEUROG1 NLGN2 NMUR2 NPS NRCAM NTF4 NTRK2 OLIG3 OVGP1 P4HB PAF1 PCCA PCP4 PLCB3 PLCB4 PLXNA4 PLXNC1 POU4F1 PRG2 PRKCG PTF1A PTPN4 PVALB RBM10 RELN
ROBO3 RORA SCG2 SCN8A SEMA3A SEMA7A SLC12A5 SLC17A6 SLC17A7 SLC1A1 SLC1A2 SLC1A3 SLC1A6 SLC32A1 SLC4A10 STRN STRN4 TJP1 TNFRSF17 TNR TRPC3 UCN VSNL1 WNT1 XK
